# resistance to chemicals: increased (lysophosphatidylcholine)

Organism: Saccharomyces cerevisiae S288C
Source: Saccharomyces Genome Database phenotype annotations

Genes whose perturbation gives this phenotype (1):
- PLB2 (lysophospholipase): overexpression, classical genetics, cells incubated for 18h in YEPD media PMID:10497163

Parent terms: is a resistance to chemicals: increased
